FAM200B (zinc finger BED-type containing 11)
Homo sapiens, ChEA3 tissue library, hematopoietic

Content: genes co-expressed with the factor in samples of this tissue

Co-expressed genes (300):
FAM238A, RP11-927P21.12, SLC26A6, RHOQP2, PNRC2P1, NOCT, ATP5PFP1, KNOP1P2, RP11-2H8.4, NIPAL3, PRDX3P4, FAM238B, SRGAP2B, GLB1L3, ZFP64, RP11-226E21.4, RNASEH2C, TOR3A, TLCD2, GABRB3, DNAJC19P4, GTF2IRD2, ZBTB8A, ZNF554, ATP5PDP4,
ZNF114, CA5A, KCNH6, BNIPL, SCGB1D5P, AMZ1, KLC4, CFAP97D1, BKGD, TMEM212, RP11-1070B7.3, ZNF716, KCNE4, FBLIM1, GRK4, ZNF793, TERB1, ETFBKMT, INMT, PLPP2, SIRT7, PKD1L2, RBM22P2, ERBB2, MOBP,
DGKH, NFATC2IP, DNAJC22, SLC52A1, LRRC74B, DLEC1, HAMP, TMEM239, ZNF713, RABL2B, OAZ3, SLC1A6, SLC22A10, CFAP74, MALL, DCP1A, C5AR2, NAA16, TPH1, MPLKIP, ZNF225, SGCB, CYP3A43, PPP2R3A, AC012454.4,
LRRC10, EPN2, BICRA, SLITRK2, ZNF714, TCTN1, MTF2, DMWD, ZBTB8B, HTN3, CNKSR3, ZNF568, RP11-455G16.1, MSANTD1, CFAP221, AGMAT, ZNF382, DACT3, MLXIPL, ADAMTS4, ZNF843, CFAP251, SYCP1, RP11-382D8.5, RP11-286N22.8,
RIC3, DISP2, ODAPH, GUSBP8, SHISA9, SPIRE2, PDE4C, SAG, RIMS2, C9orf85, HAGH, GPR83, RP11-484L7.1, RIDA, MRLN, P2RX5-TAX1BP3, SWAP70, ALDH1L1, FER1L4, ADAMTSL3, TUBD1, VN1R32P, NR1I3, GRIN2A, AC007559.1,
CYP20A1, FLRT2, TSPAN10, TRIM73, MEIOC, PCDHA10, NDE1P2, GGT6, TSLIG3C, TSC22D2, SSTR2, GRAMD4P7, ZSWIM7, SCD5, GHR, RP11-52B19.8, XKR9, SOX13, ELOC, OPRD1, TARS2P1, CACNA1A, ZNF70, RPP14, ALPP,
RP5-827A12.2, SCRG1, RP11-98L12.2, RP11-58E21.1, PLA2G4C, ZNF383, FBXO45, ADGRF1, SULT1C4, CENPK, TUSC3, BMPR1A, TMEM106B, DSG3, ADGRG2, IYD, WDR25, SRSF12, KCTD19, ABC7-42404400C24.1, VSX1, CYP2B7P, MRO, BEND6, PPP5D1P,
MYH7B, TIPE3, OPHN1, SH2D3A, COL9A1, EFCAB12, RP11-678L1.1, ELMOD3, AC156455.2, HMGB1P9, SYNPO2L, MAST1, CCDC90B, LILRA5, BEST1, GTPBP10, INTU, GALR1, C3orf70, MGAT4C, MIPOL1, SCN3B, PCDHB1, MLPH, IGHVII-30-43,
NME7, ARPIN, SLC28A2, HNRNPA1P62, CNTNAP3, RNF207, IQANK1, GREB1, NUBPL, SLC19A4P, NKAP, TRABD2A, APCDD1, SLC14A2, FFAR4, DAPK2, MAPK8IP2, IHO1, CT55, DNAL1, ZNF101, SHISA2, TAC4, CCDC30, RRP7BP,
TTYH1, PRKD3, CNDP1, USHBP1, COLEC12, SPPL2A, SLC44A5, XAGE5, TBXA2R, ZRSR2, MANF, CDKL5, TIPE1, KB-1980E6.2, TRIM69, AP000721.4, CPT1C, SCNN1A, CRPPA, RERG, LRTOMT, PCDHA5, PARVB, DOC2A, RP11-174C7.1,
RP11-449D8.3, DENND2C, SLC27A5, TACC2, ZDHHC24, ZNF571, FRK, ZNF519, RPLP0P2, SLC4A8, TTC7B, MAPK13, DENND2A, HAP1, CLCN2, AC073065.3, ANKS1B, GRIK2, GDA, EXD1, SLC67A1, ZNF556, IRAK1BP1, TNNI1, FBXO48,
SCIN, TSHZ2, SAMD5, MYL10, RP11-195C7.2, TRIM47, KLC3, NPAP1, SYT5, VMAC, DMC1, HINFP, C1orf146, TFPI, KIR3DX1, PAK3, CTSF, AMN1, CHST9, CASP14, ZNF385C, PRUNE1, WTIP, MOGAT3, LHFPL5
